# branched-chain amino acid metabolic process

Organism: Danio rerio
Source: ZFIN single-gene phenotypes, by affected structure or process
Aspect: biological process

The chemical reactions and pathways involving amino acids containing a branched carbon skeleton, comprising isoleucine, leucine and valine.

Genes whose perturbation gives this phenotype (1):
- dbt (dihydrolipoamide branched chain transacylase E2): (disrupted) dbt<ti274/ti274> ZDB-PUB-111115-1

Further genes annotated to more specific terms (1):
auh

Identifier: GO:0009081
Synonyms: branched chain family amino acid metabolism
Parent terms: is a amino acid metabolic process; is a carboxylic acid metabolic process
Child terms with annotated genes: L-leucine metabolic process (1)
